Pathway: acetylcholine signaling pathway via muscarinic acetylcholine receptors engaging G alphaq protein family
Species: Rattus norvegicus
Database: Rat Genome Database Pathway Ontology annotations
Description: Acetylcholine signaling via receptor type M1, M3 and M5 primarily engages G alphaq protein family resulting in activation of phospholipase C and mobilization of intracellular calcium. The receptors are expressed in various areas of the brain and the cell membrane of effector tissues.
Identifier: PW:0000855
Parent terms: is a acetylcholine signaling pathway via muscarinic acetylcholine receptor
Evidence codes: ISO sequence orthology

Genes annotated directly (6):
- Chrm1 (cholinergic receptor, muscarinic 1): ISO PMID:23841840
- Chrm3 (cholinergic receptor, muscarinic 3): ISO PMID:23841840
- Chrm5 (cholinergic receptor, muscarinic 5): ISO PMID:23841840
- Gna11 (G protein subunit alpha 11): ISO PMID:23759942
- Gna14 (G protein subunit alpha 14): ISO PMID:23759942
- Gnaq (G protein subunit alpha q): ISO PMID:23759942
